BIOCARTA_LYMPHOCYTE_PATHWAY
Rattus norvegicus, MSigDB C2, Enrichment Map gene sets

Note: members projected from human orthologs

Genes (8):
- Cd44 (CD44 molecule)
- Icam1 (intercellular adhesion molecule 1)
- Itga4 (integrin subunit alpha 4)
- Itgal (integrin subunit alpha L)
- Itgb1 (integrin subunit beta 1)
- Itgb2 (integrin subunit beta 2)
- Sele (selectin E)
- Sell (selectin L)
